Phenotype: chemical compound accumulation: increased (L-gamma-glutamyl-L-cysteine)
Species: Saccharomyces cerevisiae S288C
Database: Saccharomyces Genome Database phenotype annotations
Parent terms: is a chemical compound accumulation: increased

Genes whose perturbation gives this phenotype (1):
- SIT4 (type 2A-related serine/threonine-protein phosphatase SIT4): conditional, classical genetics, permissive temperature (25°C) PMID:18357452
